microRNA set: RP1-317E23.3
Species: Homo sapiens
Database: miEAA, NPInter precursor

microRNAs (1):
hsa-mir-196a-2
